ABarapa
Caenorhabditis elegans, Alliance of Genome Resources curated wild-type expression

embryonic cell

Identifier: WBbt:0006328
Parent terms: is a embryonic cell

Genes expressed here (3):
- ceh-13 (Homeobox protein ceh-13): (Nematoda Life Stage, immunohistochemistry) PMID:10068646; (Nematoda Life Stage, immunohistochemistry) PMID:9334268
- elt-6 (Transcription factor elt-6): (Nematoda Life Stage, in situ reporter) PMID:11532911
- egl-18 (Putative transcription factor egl-18): (Nematoda Life Stage, in situ reporter) PMID:11532911
